Organism: Aspergillus nidulans FGSC A4
Source: Gene Ontology annotations
Aspect: biological process
Evidence codes: IBA biological aspect of ancestor; IEA electronic annotation

Genes annotated directly (4):
- ANIA_05720 (PQ loop repeat-containing G-protein coupled receptor gprJ): involved in, IEA
- ANIA_10166 (PQ-loop repeat-containing protein): involved in, IEA
- ANIA_04478 (putative cation chloride cotransporter): involved in, IBA; IEA
- ANIA_00275 (putative L-cystine transporter): involved in, IBA

Further genes annotated to more specific terms (11):
ANIA_02876, ANIA_03665, ANIA_04477, ANIA_04645, ANIA_04941, ANIA_05876, ANIA_07766, ANIA_10338, atg22-1, atg22-2, hmt1

GO term: vacuolar transmembrane transport
The process in which a solute is transported from one side of the vacuolar membrane to the other.
Identifier: GO:0034486
Synonyms: vacuolar membrane transport
Parent terms: is a transmembrane transport
Child terms with annotated genes: amino acid transmembrane export from vacuole (9); amino acid transmembrane import into vacuole (2); cadmium ion import into vacuole (1); phytochelatin import into vacuole (1); glutathione transmembrane import into vacuole (1); molybdate ion export from vacuole (1)
